UDP-N-acetylglucosamine-lysosomal-enzyme N-acetylglucosaminephosphotransferase complex
Homo sapiens, Gene Ontology annotations

A protein complex that possesses UDP-N-acetylglucosamine-lysosomal-enzyme N-acetylglucosaminephosphotransferase activity; the bovine complex contains disulfide-linked homodimers of 166- and 51-kDa subunits and two identical, noncovalently associated 56-kDa subunits.

Identifier: GO:0070622
Synonyms: UDP-N-acetylglucosamine:lysosomal-enzyme N-acetylglucosamine-1-phosphotransferase complex
Parent terms: is a transferase complex, transferring phosphorus-containing groups; part of lysosome
Aspect: cellular component
Evidence codes: IPI physical interaction

Genes annotated directly (2):
- GNPTAB (N-acetylglucosamine-1-phosphate transferase subunits alpha and beta): part of, IPI PMID:26385638
- GNPTG (N-acetylglucosamine-1-phosphate transferase subunit gamma): part of, IPI PMID:26385638
